GO term: histone H4K12 acetyltransferase activity
Species: Mus musculus
Database: Gene Ontology annotations
Description: Catalysis of the reaction: acetyl-CoA + histone H4 L-lysine (position 12) = CoA + histone H4 N6-acetyl-L-lysine (position 12).
Identifier: GO:0043997
Synonyms: histone acetylase activity (H4-K12 specific); histone acetyltransferase activity (H4-K12 specific); histone H4-K12 acetyltransferase activity; histone lysine N-acetyltransferase activity (H4-K12 specific)
Parent terms: is a histone H4 acetyltransferase activity
Aspect: molecular function
Evidence codes: IDA direct assay; IEA electronic annotation; ISO sequence orthology; ISS sequence or structural similarity

Genes annotated directly (12):
- Brpf1 (bromodomain and PHD finger containing, 1): contributes to, ISO
- Meaf6 (MYST/Esa1-associated factor 6): contributes to, ISS; IEA; ISO
- Ing4 (inhibitor of growth family, member 4): contributes to, ISS; IEA; ISO
- Jade1 (jade family PHD finger 1): contributes to, ISS; IEA; ISO
- Brpf3 (bromodomain and PHD finger containing, 3): contributes to, IEA; ISO
- Jade2 (jade family PHD finger 2): enables, ISS; ISO
- Brd1 (bromodomain containing 1): contributes to, IEA; ISO
- Kat7 (K(lysine) acetyltransferase 7): enables, ISS; IEA; ISO
- Kat6a (K(lysine) acetyltransferase 6A): enables, ISO
- Hat1 (histone aminotransferase 1): enables, ISS; IEA; ISO
- Ing3 (inhibitor of growth family, member 3): enables, IEA
- Kat2a (K(lysine) acetyltransferase 2A): enables, IDA PMID:17325035
